Organism: Mus musculus
Source: Gene Ontology annotations
Aspect: biological process
Evidence codes: IDA direct assay; IEP expression pattern; IMP mutant phenotype; ISO sequence orthology

Genes annotated directly (4):
- Rab11b (RAB11B, member RAS oncogene family): involved in, ISO
- Unc13b (unc-13 homolog B): involved in, ISO
- Rab3a (RAB3A, member RAS oncogene family): involved in, IDA (occurs in hippocampal formation) PMID:31679900; IEP (occurs in hippocampal formation) PMID:31679900; IMP (occurs in hippocampal formation) PMID:31679900
- P2rx7 (purinergic receptor P2X, ligand-gated ion channel, 7): involved in, ISO

GO term: regulation of presynaptic dense core granule exocytosis
Any process that modulates the frequency, rate or extent of presynaptic dense core granule exocytosis.
Identifier: GO:0099161
Synonyms: regulation of presynaptic dense core vesicle exocytosis
Parent terms: is a presynaptic modulation of chemical synaptic transmission; is a regulation of calcium ion-dependent exocytosis of neurotransmitter; is a regulation of dense core granule exocytosis
Regulates: regulates presynaptic dense core vesicle exocytosis
